Organism: Homo sapiens
Source: Human Protein Atlas

Genes (511):
- RNF180: (potential, p 1.05e-4)
- GALNT5: (potential, p 1.64e-5)
- BCL7A: (potential, p 2.29e-5)
- OSTM1: (potential, p 4.46e-5)
- SEC24A: (potential, p 8.93e-4)
- RLIG1: (potential, p 5.46e-4)
- SENP2: (potential, p 3.41e-4)
- OLFM2: (potential, p 8.26e-4)
- CTR9: (potential, p 9.15e-4)
- KCNMA1: (potential, p 6.61e-4)
- VGLL4: (potential, p 5.48e-4)
- UTP25 (UTP25 small subunit processome component): (potential, p 2.60e-4)
- FOXO1: (validated, p 5.14e-4)
- CDC50A: (potential, p 1.28e-4)
- SNX4: (potential, p 1.28e-4)
- PDCD10: (potential, p 1.14e-6)
- MAPK8: (potential, p 1.23e-4)
- ZNF770: (potential, p 1.75e-4)
- COL3A1: (potential, p 8.45e-4)
- EIF4G2: (potential, p 9.51e-4)
- COMMD2: (potential, p 4.50e-4)
- LNPK: (potential, p 4.38e-4)
- RFXAP: (potential, p 1.48e-5)
- PIGR (polymeric immunoglobulin receptor): (potential, p 2.06e-4)
- COMP: (potential, p 3.41e-4)
- METTL15: (potential, p 2.42e-4)
- METTL25: (potential, p 1.27e-4)
- NCOA3: (potential, p 1.85e-4)
- NEXN: (potential, p 9.90e-4)
- C10orf88: (potential, p 5.16e-5)
- ZNF674: (potential, p 5.94e-4)
- SMC3: (potential, p 9.23e-4)
- STK4: (potential, p 4.65e-4)
- PRELID3B: (potential, p 4.87e-4)
- TMED7: (potential, p 2.64e-4)
- FHIP2A: (potential, p 1.99e-4)
- CNEP1R1: (potential, p 1.59e-4)
- ANTXR1: (potential, p 1.07e-4)
- TENM3: (potential, p 3.94e-5)
- RBM7: (potential, p 2.81e-4)
- PDZD8: (potential, p 7.32e-4)
- EDIL3: (potential, p 4.78e-4)
- C5orf24 (chromosome 5 open reading frame 24): (potential, p 6.50e-4)
- NKD1: (potential, p 6.16e-4)
- ZBTB6: (potential, p 1.23e-4)
- COL5A1: (potential, p 2.64e-4)
- DNAL1: (potential, p 6.28e-6)
- SNX29: (potential, p 7.56e-4)
- AMOT: (potential, p 1.38e-4)
- TMEM67: (validated, p 1.52e-4)
- ZMPSTE24: (potential, p 7.98e-4)
- SLPI: (validated, p 1.46e-4)
- NTM: (potential, p 8.25e-7)
- HIF1AN: (validated, p 6.67e-5)
- COPB1: (potential, p 7.58e-4)
- STK3: (potential, p 9.19e-4)
- ATP9A: (potential, p 1.60e-4)
- EDNRA (endothelin receptor type A): (potential, p 1.36e-5)
- ATE1: (potential, p 1.20e-5)
- MARCHF8: (potential, p 5.17e-5)
- MOXD1: (potential, p 2.33e-5)
- RGS9: (potential, p 2.24e-4)
- NEK7: (potential, p 6.72e-4)
- POMP: (potential, p 1.77e-4)
- LOXL2: (potential, p 4.38e-4)
- GIN1 (gypsy retrotransposon integrase 1): (potential, p 5.15e-6)
- RAB11FIP5: (validated, p 6.55e-5)
- SFRP2: (potential, p 2.62e-5)
- TCP11L1: (potential, p 3.44e-4)
- IPO11: (potential, p 6.47e-5)
- SKIL (SKI like proto-oncogene): (potential, p 1.01e-4)
- TBC1D23: (potential, p 1.21e-4)
- MMP11: (potential, p 3.18e-4)
- ZNF287: (potential, p 8.75e-6)
- ZNF33A: (potential, p 2.29e-4)
- SRFBP1: (potential, p 1.10e-4)
- COQ5: (potential, p 6.92e-4)
- SLC30A1: (potential, p 1.39e-4)
- SPTY2D1: (potential, p 3.04e-5)
- SHISA4: (potential, p 1.67e-4)
- GPX8: (potential, p 2.84e-5)
- SEC62: (potential, p 2.48e-6)
- TMEM267: (potential, p 8.53e-4)
- MOB1A: (potential, p 1.32e-4)
- FPGT: (potential, p 4.37e-4)
- LUM: (potential, p 4.88e-6)
- TNFRSF21 (TNF receptor superfamily member 21): (potential, p 1.66e-4)
- SLC25A32: (potential, p 8.84e-4)
- MATN3 (matrilin 3): (potential, p 5.00e-4)
- CA13: (potential, p 3.19e-4)
- TNPO1: (potential, p 4.07e-4)
- FAR1 (fatty acyl-CoA reductase 1): (potential, p 8.60e-4)
- BECN1: (potential, p 5.45e-4)
- BROX: (potential, p 6.32e-5)
- AP1M2: (potential, p 3.26e-4)
- C5orf15: (potential, p 5.67e-4)
- XRCC4: (potential, p 2.99e-5)
- ALKBH8: (potential, p 1.43e-4)
- SORBS1: (potential, p 4.91e-5)
- GTF2F2: (potential, p 7.52e-4)
- LYSMD3: (potential, p 2.12e-6)
- YIPF4: (potential, p 3.02e-4)
- MRPS14: (potential, p 1.58e-4)
- ADD3 (adducin 3): (potential, p 5.32e-4)
- LZTS1: (potential, p 2.50e-4)
- AXL: (potential, p 1.07e-5)
- BRAF: (potential, p 1.29e-4)
- ATXN3: (potential, p 1.63e-4)
- FCF1 (FCF1 rRNA-processing protein): (potential, p 1.35e-4)
- OSMR: (potential, p 3.33e-4)
- PCDHGC3: (potential, p 2.05e-5)
- SAMD4A: (potential, p 6.33e-5)
- RRN3 (RNA polymerase I transcription factor RRN3): (potential, p 8.05e-4)
- IBTK: (potential, p 9.41e-5)
- NKIRAS1: (potential, p 8.19e-4)
- NUAK1: (potential, p 9.57e-8)
- CTSK: (potential, p 2.18e-4)
- MTDH: (potential, p 2.68e-5)
- SWAP70: (potential, p 1.09e-4)
- PJA2 (praja ring finger ubiquitin ligase 2): (potential, p 1.57e-4)
- FOXN3: (potential, p 6.11e-4)
- OAT: (potential, p 3.03e-4)
- MAN2A1: (potential, p 5.38e-4)
- PDP1: (validated, p 2.34e-4)
- FKTN: (potential, p 1.09e-4)
- ADAMTSL1: (potential, p 1.23e-5)
- FRS2: (potential, p 8.47e-4)
- FEM1A: (potential, p 2.75e-4)
- MBTPS2: (potential, p 6.29e-4)
- TBC1D5 (TBC1 domain family member 5): (potential, p 9.22e-4)
- CXCL14: (potential, p 1.75e-4)
- CREG1: (potential, p 4.88e-4)
- ANKRD26: (potential, p 9.73e-5)
- PRRX1 (paired related homeobox 1): (potential, p 2.68e-5)
- ICOSLG: (potential, p 3.63e-4)
- ZNF148 (zinc finger protein 148): (potential, p 3.32e-4)
- SIRT4 (sirtuin 4): (potential, p 3.39e-4)
- CYTH3: (potential, p 1.62e-5)
- CREBRF: (potential, p 4.94e-5)
- TIMP3: (validated, p 5.12e-8)
- CHN2: (potential, p 9.44e-6)
- ATG12: (potential, p 4.37e-4)
- PODN: (potential, p 8.39e-4)
- ARHGEF5: (potential, p 9.53e-4)
- SUGT1: (potential, p 2.98e-4)
- FRRS1 (ferric chelate reductase 1): (potential, p 4.70e-4)
- MBTD1: (potential, p 3.62e-4)
- ERCC4: (potential, p 4.59e-4)
- PPP1R3B: (validated, p 5.26e-4)
- PHC3: (potential, p 9.40e-4)
- PDZRN3: (potential, p 6.84e-4)
- GATA2: (potential, p 8.69e-5)
- NHLRC2: (potential, p 1.80e-5)
- TM9SF3: (potential, p 1.08e-5)
- MICAL2: (potential, p 3.55e-5)
- CEP97: (potential, p 2.98e-4)
- RAD54L2: (potential, p 1.94e-4)
- JKAMP: (potential, p 5.28e-4)
- PLPPR4: (potential, p 6.71e-5)
- ACTR10: (potential, p 9.28e-4)
- ZCCHC24: (validated, p 3.29e-4)
- ABHD2: (potential, p 1.75e-4)
- FBXW11: (potential, p 3.47e-6)
- GREM1: (potential, p 3.86e-4)
- RRM2B: (potential, p 3.33e-6)
- PDGFD: (potential, p 2.42e-4)
- CHST15: (potential, p 1.53e-4)
- KIF3A: (potential, p 7.47e-4)
- C1D: (potential, p 7.23e-4)
- MYRIP: (potential, p 9.84e-4)
- DCUN1D1: (potential, p 1.33e-5)
- PURA: (potential, p 3.59e-4)
- CCDC50: (potential, p 4.37e-4)
- HOXC10: (potential, p 1.86e-4)
- DEGS1: (potential, p 4.99e-4)
- WBP1L: (potential, p 4.59e-5)
- VAMP4: (potential, p 4.35e-4)
- PUS10 (pseudouridine synthase 10): (potential, p 5.05e-4)
- MLLT10: (potential, p 7.97e-5)
- CCDC126: (potential, p 3.25e-4)
- WDR11: (potential, p 3.98e-5)
- FAM217B: (potential, p 2.86e-6)
- ARL15: (potential, p 1.36e-4)
- FILIP1L: (potential, p 2.03e-4)
- TMEM9B (TMEM9 domain family member B): (potential, p 2.32e-4)
- SEC23IP: (potential, p 4.81e-5)
- FITM2: (potential, p 6.31e-4)
- TAF3: (potential, p 1.46e-4)
- RIOK2: (potential, p 7.69e-4)
- PTPN11: (potential, p 1.84e-4)
- UEVLD: (potential, p 4.77e-5)
- FNDC1: (potential, p 3.12e-4)
- FMO1: (potential, p 4.11e-4)
- ZFYVE1: (potential, p 7.31e-6)
- LOX: (potential, p 1.64e-4)
- NAA30 (N-alpha-acetyltransferase 30, NatC catalytic subunit): (potential, p 1.06e-5)
- SLU7: (potential, p 5.38e-4)
- MKRN1: (potential, p 6.79e-4)
- COL5A2: (potential, p 3.84e-6)
- SEL1L: (potential, p 5.79e-4)
- TMCC1: (potential, p 3.71e-5)
- PIK3C2A: (potential, p 4.53e-5)
- ITGB6: (potential, p 5.24e-4)
- DCBLD1: (potential, p 5.00e-4)
- NUP133: (potential, p 9.10e-4)
- TSHZ2: (potential, p 7.35e-4)
- PFKFB3 (6-phosphofructo-2-kinase/fructose-2,6-biphosphatase 3): (potential, p 1.81e-8)
- CDH11: (potential, p 1.36e-4)
- SYNCRIP: (potential, p 1.99e-4)
- TATDN3: (potential, p 2.00e-4)
- EXOC5: (potential, p 5.50e-5)
- PLEKHA1: (potential, p 9.96e-5)
- CSNK1G3: (potential, p 2.78e-4)
- CHMP3: (potential, p 2.50e-5)
- ARFGEF2: (potential, p 9.45e-5)
- SNRNP27: (potential, p 1.10e-4)
- RNF170: (potential, p 4.79e-5)
- ZNF626: (potential, p 1.68e-4)
- ECM2: (potential, p 1.81e-4)
- KLHL24: (potential, p 4.89e-4)
- YWHAZ: (potential, p 1.93e-4)
- NSF (N-ethylmaleimide sensitive factor, vesicle fusing ATPase): (potential, p 1.07e-4)
- RBFOX2: (potential, p 7.11e-4)
- POFUT1: (potential, p 1.47e-5)
- GAS7: (potential, p 4.67e-5)
- GOSR2: (potential, p 1.13e-5)
- PPP3CA: (potential, p 1.53e-4)
- ASPN (asporin): (potential, p 1.24e-4)
- LPP: (potential, p 1.34e-4)
- FBXO25: (potential, p 2.69e-4)
- GALC: (potential, p 9.42e-5)
- TXNDC15: (potential, p 3.94e-4)
- YY1: (potential, p 1.79e-4)
- SNX13: (potential, p 3.12e-4)
- NCEH1: (potential, p 6.23e-4)
- ARSJ: (potential, p 2.99e-4)
- FBXO3: (potential, p 3.82e-4)
- ZHX3: (potential, p 6.21e-5)
- NBR1: (potential, p 5.02e-4)
- USP12: (potential, p 7.64e-4)
- PSTK: (potential, p 7.12e-4)
- TSNAX: (potential, p 9.38e-5)
- ZEB1: (potential, p 1.41e-4)
- RB1CC1: (potential, p 1.40e-4)
- PMEPA1: (potential, p 9.37e-4)
- HEG1: (potential, p 1.10e-4)
- KAT6A: (potential, p 1.49e-4)
- PLXNC1: (potential, p 9.44e-5)
- SNX16: (potential, p 4.70e-4)
- UNC50: (potential, p 5.33e-4)
- SCYL2: (potential, p 7.27e-5)
- ZNF714: (potential, p 1.90e-6)
- CTBP2: (potential, p 1.57e-4)
- UBE4A: (potential, p 1.22e-4)
- EFNB2: (potential, p 6.66e-4)
- VCAN: (potential, p 1.17e-6)
- VEZT (vezatin, adherens junctions transmembrane protein): (potential, p 4.98e-4)
- ATG14: (potential, p 6.35e-4)
- RALB: (potential, p 8.96e-4)
- ZFYVE16: (potential, p 2.78e-4)
- WFDC3: (potential, p 1.53e-4)
- BORCS7: (potential, p 7.24e-4)
- SHOC2: (potential, p 5.03e-6)
- RPS27: (potential, p 3.76e-5)
- ASAH1: (potential, p 6.11e-4)
- TGM2: (potential, p 3.77e-4)
- ZNF737 (zinc finger protein 737): (potential, p 1.69e-4)
- MXI1: (potential, p 7.74e-4)
- TRAM2: (potential, p 3.01e-5)
- KIF2A: (potential, p 4.38e-5)
- ERI2: (potential, p 7.01e-4)
- YME1L1 (YME1 like 1 ATPase): (potential, p 8.17e-4)
- TMEM167A (transmembrane protein 167A): (potential, p 2.51e-5)
- CILK1: (potential, p 8.86e-4)
- TRIP11: (potential, p 3.02e-4)
- RPS6KC1: (potential, p 4.99e-4)
- GOLGA5: (potential, p 3.35e-5)
- DTWD2: (potential, p 2.30e-7)
- SUDS3: (potential, p 3.25e-4)
- CCN4: (potential, p 5.32e-5)
- PRKCI: (potential, p 7.92e-4)
- RO60: (potential, p 3.81e-5)
- HYCC2: (potential, p 5.17e-4)
- ADAM12 (ADAM metallopeptidase domain 12): (potential, p 5.36e-5)
- ANKRD12: (potential, p 1.18e-4)
- CD55: (potential, p 6.72e-5)
- COL11A1: (potential, p 7.66e-8)
- LEPROT: (potential, p 6.31e-5)
- SLC44A1: (potential, p 6.05e-4)
- MTMR9: (potential, p 5.09e-4)
- PCNX1: (potential, p 1.91e-4)
- HINT3: (potential, p 5.62e-7)
- NOC3L: (potential, p 9.18e-4)
- RAB3GAP2: (potential, p 2.57e-5)
- ARL10 (ARF like GTPase 10): (potential, p 6.26e-5)
- CLIP1: (potential, p 8.50e-4)
- C1QTNF5: (potential, p 7.46e-4)
- SNX18: (potential, p 2.63e-4)
- TP53RK: (potential, p 1.18e-4)
- ANGEL2: (potential, p 6.27e-4)
- POFUT4: (potential, p 8.35e-5)
- ITGA11: (potential, p 2.04e-4)
- REL: (potential, p 3.73e-4)
- SPARC: (potential, p 9.49e-5)
- CALD1: (potential, p 1.30e-5)
- VPS41 (VPS41 subunit of HOPS complex): (potential, p 2.95e-4)
- PTPRG: (potential, p 7.52e-5)
- CWC27: (potential, p 4.17e-4)
- APBB2: (validated, p 5.87e-5)
- ZNF624: (potential, p 1.63e-5)
- ZMAT3: (potential, p 2.22e-5)
- TRMT5: (potential, p 7.06e-4)
- HIF1A: (potential, p 1.21e-4)
- BNIP3L: (potential, p 5.90e-4)
- ITCH: (potential, p 1.26e-5)
- GAL3ST3: (potential, p 1.36e-4)
- COL8A2: (validated, p 2.48e-4)
- TIPRL (TOR signaling pathway regulator): (potential, p 2.32e-4)
- KPNA1: (potential, p 6.78e-4)
- ENSG00000267748: (potential, p 4.73e-4)
- SUFU: (potential, p 1.49e-4)
- CBX1: (potential, p 5.70e-4)
- KRABD5: (potential, p 2.99e-4)
- MRPL19: (potential, p 8.61e-5)
- FGF1: (potential, p 1.17e-4)
- GPR176: (potential, p 5.73e-4)
- TMEM184C: (potential, p 2.07e-4)
- RNF141: (potential, p 6.65e-5)
- TSC22D2: (potential, p 9.84e-4)
- ZNF792: (potential, p 3.34e-4)
- TRIM23: (potential, p 5.86e-6)
- MEOX2: (potential, p 1.19e-6)
- MRTFB: (potential, p 1.27e-4)
- PRRC1: (potential, p 3.22e-4)
- GOLGA4: (potential, p 6.32e-4)
- CPE: (potential, p 9.50e-4)
- BCKDHB (branched chain keto acid dehydrogenase E1 subunit beta): (potential, p 1.59e-4)
- DDX50: (potential, p 1.07e-4)
- OSBPL8: (potential, p 7.13e-5)
- RNGTT (RNA guanylyltransferase and 5'-phosphatase): (potential, p 3.77e-4)
- MKRN3: (potential, p 2.52e-4)
- GOLIM4 (golgi integral membrane protein 4): (potential, p 6.51e-4)
- MIGA1: (potential, p 6.27e-5)
- ERLEC1: (potential, p 1.24e-4)
- COLEC12: (potential, p 3.53e-4)
- PPP2R5E: (potential, p 3.64e-6)
- SEPTIN7: (potential, p 3.25e-4)
- DDR2: (potential, p 9.83e-6)
- SPOCK1: (potential, p 4.09e-5)
- MFGE8: (potential, p 9.24e-4)
- CST2 (cystatin SA): (potential, p 8.09e-5)
- ERCC6: (potential, p 3.85e-4)
- SPRTN: (potential, p 2.85e-4)
- ABCG1: (potential, p 6.54e-4)
- SEC23A: (potential, p 1.84e-4)
- ITGBL1: (potential, p 7.38e-6)
- ACADSB: (potential, p 9.66e-5)
- TRIP12 (thyroid hormone receptor interactor 12): (potential, p 6.08e-4)
- GPR34: (potential, p 9.77e-4)
- KIAA0040: (potential, p 8.64e-4)
- ETV1: (potential, p 1.13e-6)
- FBLN2: (potential, p 9.28e-6)
- APC (APC regulator of Wnt signaling pathway): (potential, p 2.79e-4)
- COG6: (potential, p 3.74e-4)
- MTIF3: (potential, p 9.29e-4)
- OSBPL10: (potential, p 8.08e-4)
- CERCAM: (validated, p 9.32e-4)
- LNPEP (leucyl and cystinyl aminopeptidase): (potential, p 1.67e-4)
- POSTN: (potential, p 4.05e-6)
- TMEM106B: (potential, p 2.73e-4)
- RHOBTB3: (potential, p 6.82e-5)
- BCL2L11: (potential, p 5.77e-4)
- ZDHHC20: (potential, p 6.11e-4)
- ZNF12: (potential, p 2.59e-6)
- COL10A1: (potential, p 4.34e-6)
- MTPN: (potential, p 1.73e-4)
- TTC33: (potential, p 9.06e-6)
- CDC27: (potential, p 1.04e-4)
- PHTF2: (potential, p 2.11e-5)
- MIOS: (potential, p 6.09e-5)
- RNF130: (potential, p 4.18e-4)
- SMNDC1: (potential, p 8.51e-4)
- CPEB4: (potential, p 2.71e-6)
- SHISA2: (potential, p 6.84e-5)
- ARID4A: (potential, p 1.22e-6)
- CDK7: (potential, p 2.64e-5)
- KIF26B: (validated, p 4.16e-7)
- BLZF1: (potential, p 5.03e-4)
- C1QTNF3: (potential, p 7.62e-4)
- SERINC1: (potential, p 6.44e-4)
- TSPAN18: (potential, p 6.10e-4)
- R3HCC1L: (potential, p 6.72e-5)
- SWT1: (potential, p 3.53e-4)
- TUBB4A: (potential, p 1.40e-4)
- PPIL4: (potential, p 3.19e-4)
- CEP170: (potential, p 6.50e-4)
- CTHRC1: (potential, p 1.12e-4)
- ATP6V0E1: (potential, p 3.56e-4)
- ZDHHC4: (potential, p 6.26e-4)
- CAPZA2: (potential, p 1.73e-4)
- ARHGAP5: (potential, p 1.77e-4)
- ZNF555: (potential, p 1.22e-4)
- DYRK2 (dual specificity tyrosine phosphorylation regulated kinase 2): (potential, p 3.00e-4)
- NAGS (N-acetylglutamate synthase): (potential, p 5.35e-5)
- COX16: (potential, p 8.55e-4)
- MMUT: (potential, p 4.70e-4)
- EPRS1: (potential, p 2.10e-4)
- ALDH1A3: (potential, p 3.94e-5)
- BTD (biotinidase): (potential, p 5.79e-4)
- MYNN (myoneurin): (potential, p 1.41e-4)
- IKZF5 (IKAROS family zinc finger 5): (potential, p 5.50e-5)
- CCDC186: (potential, p 2.60e-4)
- CTSB: (potential, p 6.03e-4)
- ECM1: (potential, p 1.89e-4)
- PPIP5K2: (potential, p 6.52e-5)
- DHX29: (potential, p 3.84e-4)
- ABCA1: (potential, p 1.19e-4)
- FBXL18 (F-box and leucine rich repeat protein 18): (potential, p 9.39e-5)
- GFRA1: (potential, p 7.59e-5)
- PRRG1: (potential, p 5.31e-6)
- SLC25A46: (potential, p 4.18e-5)
- DCAF6 (DDB1 and CUL4 associated factor 6): (potential, p 3.86e-4)
- RAB5B: (potential, p 7.75e-4)
- VPS33A: (potential, p 6.10e-4)
- FNIP1: (potential, p 5.36e-4)
- NMD3: (potential, p 5.00e-6)
- ATP7A: (potential, p 1.26e-4)
- ADAMTS12: (potential, p 1.51e-7)
- FMO2: (validated, p 3.65e-4)
- ENPP1: (potential, p 6.75e-4)
- KIFAP3: (potential, p 6.68e-5)
- EIF2A: (potential, p 9.62e-4)
- SMCR8: (potential, p 2.20e-4)
- RSRC1: (potential, p 2.05e-4)
- UMAD1: (potential, p 2.30e-4)
- MSR1: (potential, p 8.07e-4)
- RPA3: (potential, p 5.87e-4)
- COL8A1: (potential, p 2.70e-5)
- NRBF2: (potential, p 7.05e-4)
- TGFB3: (potential, p 1.42e-4)
- DUSP3 (dual specificity phosphatase 3): (potential, p 4.60e-4)
- CPNE3: (potential, p 6.26e-4)
- PALS1: (potential, p 9.08e-5)
- OMD: (potential, p 7.95e-4)
- SNX2: (potential, p 2.07e-4)
- SEPTIN11 (septin 11): (potential, p 6.60e-4)
- NUFIP1: (potential, p 1.54e-4)
- ETF1: (potential, p 9.79e-4)
- CDV3: (potential, p 7.12e-5)
- CACUL1: (potential, p 3.21e-4)
- DNAJC18: (potential, p 5.00e-8)
- SCUBE2: (potential, p 4.90e-4)
- SEMA3D: (potential, p 4.45e-6)
- KAZALD1: (potential, p 8.24e-4)
- TGFBR1: (potential, p 6.87e-4)
- ARHGAP28: (potential, p 9.24e-4)
- ISM1: (potential, p 5.92e-4)
- JAM3: (potential, p 6.95e-4)
- FAM199X: (potential, p 5.38e-4)
- PRKAA1: (potential, p 6.73e-5)
- IGF2: (potential, p 4.85e-5)
- SUMF1: (potential, p 4.97e-4)
- BLOC1S2: (potential, p 2.10e-9)
- INPP5F: (potential, p 9.12e-6)
- KITLG (KIT ligand): (potential, p 5.87e-4)
- CAND1: (potential, p 8.37e-4)
- MEF2D: (potential, p 5.94e-4)
- REEP6: (potential, p 5.39e-4)
- PAPOLA: (potential, p 7.64e-5)
- RASA1: (potential, p 5.73e-4)
- NUCKS1: (potential, p 2.07e-4)
- MSH3: (potential, p 4.37e-4)
- ATF2: (potential, p 4.42e-4)
- ABI1: (potential, p 1.10e-4)
- STX6: (potential, p 7.22e-4)
- RBM18: (potential, p 6.37e-5)
- SH3RF3: (validated, p 5.33e-4)
- LHPP: (potential, p 7.19e-6)
- PPP1R12A (protein phosphatase 1 regulatory subunit 12A): (potential, p 1.38e-5)
- INHBA: (potential, p 1.85e-7)
- DNAJC24: (potential, p 4.94e-5)
- PANK3: (potential, p 1.09e-4)
- LCA5: (potential, p 3.66e-4)
- CCSER2: (potential, p 5.20e-4)
- CDC42EP5 (CDC42 effector protein 5): (potential, p 2.96e-4)
- FNDC3B (fibronectin type III domain containing 3B): (potential, p 8.61e-6)
- DDX6: (potential, p 1.27e-5)
- CTNND1: (potential, p 1.25e-5)
- CANX: (potential, p 3.93e-4)
- COPA: (potential, p 1.90e-4)
- MAPK9: (potential, p 3.83e-4)
- ALG11: (potential, p 1.36e-4)
- ZNF277: (potential, p 2.28e-4)
- ZNF85: (potential, p 3.30e-4)
- PFKFB2: (potential, p 4.85e-5)
- HBP1: (potential, p 2.98e-4)
- TNFAIP6: (potential, p 7.55e-4)
- LRRC15: (potential, p 1.34e-4)
- RBBP5: (potential, p 5.87e-4)
- SERINC3: (potential, p 1.91e-5)
- ZNF468: (potential, p 6.05e-4)
- THBS2: (validated, p 3.94e-5)
- ITGB1: (potential, p 7.34e-4)
- BTRC: (validated, p 1.04e-4)
- FLT1: (potential, p 8.13e-4)
- FAP: (potential, p 9.40e-5)
- FBN1 (fibrillin 1): (potential, p 6.96e-7)
- UBE2B (ubiquitin conjugating enzyme E2 B): (potential, p 4.46e-4)
- C5orf46 (chromosome 5 open reading frame 46): (potential, p 2.96e-4)
- CHUK: (potential, p 3.35e-5)
- WDR25: (potential, p 5.24e-4)

Gene class: Unfavorable prognostic genes in Ovary Serous Cystadenocarcinoma (validation)
